Organism: Drosophila melanogaster
Source: FlyBase phenotype annotations (phenotypic class, or the anatomical structure affected)

Genes whose perturbation gives this phenotype (2):
- baz (bazooka): baz<4> (embryonic stage) PMID:39374304
- shg (shotgun): shg<R69> (embryonic stage) PMID:39374304

Further genes annotated to more specific terms (1):
- otp (orthopedia)

Phenotype: embryonic/larval hindgut epithelium
Region of the embryonic/larval gut epithelium of ectodermal origin. Lines the embryonic/larval hindgut.
Identifier: FBbt:00047169
Parent terms: is a hindgut epithelium; part of embryonic/larval hindgut
Child terms with annotated genes: hindgut boundary cell (1)
